Organism: Homo sapiens
Source: miEAA, miRTarBase mature

microRNAs (77):
hsa-miR-1205, hsa-miR-122-5p, hsa-miR-124-3p, hsa-miR-1251-3p, hsa-miR-125b-5p, hsa-miR-1260b, hsa-miR-155-5p, hsa-miR-1587, hsa-miR-16-5p, hsa-miR-181a-5p, hsa-miR-181b-5p, hsa-miR-181c-5p, hsa-miR-181d-5p, hsa-miR-185-3p, hsa-miR-191-5p, hsa-miR-24-3p, hsa-miR-2467-3p, hsa-miR-26a-5p, hsa-miR-26b-5p, hsa-miR-3148, hsa-miR-3150b-3p, hsa-miR-3158-5p, hsa-miR-3194-5p, hsa-miR-32-5p, hsa-miR-328-3p,
hsa-miR-3620-5p, hsa-miR-3665, hsa-miR-3668, hsa-miR-3677-5p, hsa-miR-3678-3p, hsa-miR-3688-3p, hsa-miR-375-3p, hsa-miR-3916, hsa-miR-3919, hsa-miR-3978, hsa-miR-4283, hsa-miR-4435, hsa-miR-4476, hsa-miR-4489, hsa-miR-4492, hsa-miR-4498, hsa-miR-4537, hsa-miR-4656, hsa-miR-4675, hsa-miR-4689, hsa-miR-4694-3p, hsa-miR-4717-3p, hsa-miR-4731-5p, hsa-miR-4741, hsa-miR-4756-3p,
hsa-miR-4784, hsa-miR-4786-3p, hsa-miR-4802-3p, hsa-miR-5001-5p, hsa-miR-541-3p, hsa-miR-551b-5p, hsa-miR-5589-3p, hsa-miR-5680, hsa-miR-5693, hsa-miR-6079, hsa-miR-651-3p, hsa-miR-652-3p, hsa-miR-654-5p, hsa-miR-657, hsa-miR-671-5p, hsa-miR-6739-3p, hsa-miR-6756-5p, hsa-miR-6766-5p, hsa-miR-6804-5p, hsa-miR-6828-5p, hsa-miR-6829-5p, hsa-miR-6858-5p, hsa-miR-6876-5p, hsa-miR-762, hsa-miR-7852-3p,
hsa-miR-92a-3p, hsa-miR-92b-3p

microRNA set: SLC7A1
